# fungal infectious disease

Organism: Xenopus laevis
Source: Alliance of Genome Resources disease annotations
Evidence codes: IEA electronic annotation

A disease by infectious agent that results in infection, has material basis in Fungi, which pass the resistance barriers of the human or animal body.

Associated genes (7):
- ptx3.S (pentraxin 3 S homeolog): implicated via orthology, IEA based on PTX3 (Hsa)
- ccl20.L (C-C motif chemokine ligand 20 L homeolog): marker via orthology, IEA based on CCL20 (Hsa)
- ccl20.S (C-C motif chemokine ligand 20 S homeolog): marker via orthology, IEA based on CCL20 (Hsa)
- ccr2.S (chemokine (C-C motif) receptor 2 S homeolog): marker via orthology, IEA based on CCR2 (Hsa)
- ptx3.L (pentraxin 3 L homeolog): implicated via orthology, IEA based on PTX3 (Hsa)
- ccr2.L (chemokine (C-C motif) receptor 2 L homeolog): marker via orthology, IEA based on CCR2 (Hsa)
- mbl2.L (mannose binding lectin 2 L homeolog): implicated via orthology, IEA based on MBL2 (Hsa)

Further genes annotated to more specific terms (51):
- bpi.4.L (bactericidal permeability increasing protein, gene 4 L homeolog)
- cfb.L (complement factor B L homeolog)
- cfb.S (complement factor B S homeolog)
- cftr.L (cystic fibrosis transmembrane conductance regulator L homeolog)
- cftr.S (cystic fibrosis transmembrane conductance regulator S homeolog)
- chit1.S (chitinase 1 (chitotriosidase) S homeolog)
- comt.2.S (catechol-O-methyltransferase gene 2 S homeolog)
- comt.L (catechol-O-methyltransferase L homeolog)
- comt.S (catechol-O-methyltransferase S homeolog)
- crp.2.L (C-reactive protein, pentraxin-related, gene 2 L homeolog)
- crp.2.S (C-reactive protein, pentraxin-related, gene 2 S homeolog)
- crp.4.L (C-reactive protein, pentraxin-related, gene 4 L homeolog)
- crp.L (C-reactive protein, pentraxin-related L homeolog)
- cxcl8a.L (C-X-C motif chemokine ligand 8a gene 1 L homeolog)
- cxcl8a.S (C-X-C motif chemokine ligand 8a gene 1 S homeolog)
- cxcr3.L (C-X-C motif chemokine receptor 3 L homeolog)
- cxcr3.S (C-X-C motif chemokine receptor 3 S homeolog)
- dennd1b.L (DENN/MADD domain containing 1B L homeolog)
- dennd1b.S (DENN/MADD domain containing 1B S homeolog)
- fgf2.L (fibroblast growth factor 2 L homeolog)
- fgf2.S (fibroblast growth factor 2 S homeolog)
- gc.S (group-specific component (vitamin D binding protein) S homeolog)
- il17rc.L (interleukin 17 receptor C L homeolog)
- il17rc.S (interleukin 17 receptor C S homeolog)
- il18.L (interleukin 18 gene 1 L homeolog)
- il18.S (interleukin 18 gene 1 S homeolog)
- il1b.L (interleukin 1 beta L homeolog)
- il1b.S (interleukin 1 beta S homeolog)
- il1r1.S (interleukin 1 receptor type 1 gene 1 S homeolog)
- lpin2.L (lipin 2 L homeolog)
- lpin2.S (lipin 2 S homeolog)
- mapk8.L (mitogen-activated protein kinase 8 L homeolog)
- mapk8.S (mitogen-activated protein kinase 8 S homeolog)
- pdcd1.L (programmed cell death 1 L homeolog)
- pdcd1.S (programmed cell death 1 S homeolog)
- plat.L (plasminogen activator, tissue L homeolog)
- rela.L (RELA proto-oncogene, NF-kB subunit L homeolog)
- rela.S (RELA proto-oncogene, NF-kB subunit S homeolog)
- stat1.L (signal transducer and activator of transcription 1 L homeolog)
- stat1.S (signal transducer and activator of transcription 1 S homeolog)
- tlr1.L (toll-like receptor 1 L homeolog)
- tlr2.L (toll like receptor 2 L homeolog)
- tlr2.S (toll like receptor 2 S homeolog)
- tlr6.L (toll like receptor 6 L homeolog)
- tlr9.L (toll like receptor 9 L homeolog)
- tnf.L (tumor necrosis factor L homeolog)
- tnf.S (tumor necrosis factor S homeolog)
- tnfrsf1a.L (TNF receptor superfamily member 1A L homeolog)
- tnfrsf1a.S (TNF receptor superfamily member 1A S homeolog)
- vegfa.L (vascular endothelial growth factor A L homeolog)
- vegfa.S (vascular endothelial growth factor A S homeolog)

Identifier: DOID:1564
Synonyms: Fungal Disease; fungal diseases; Fungal Infection; fungal infections; Fungus Disease; Fungus Diseases
Parent terms: is a Bacterial Infections and Mycoses
Child terms with annotated genes: cutaneous mycosis (45); subcutaneous mycosis (5); systemic mycosis (44); infective endocarditis (1); osteomyelitis (11); cryptococcosis (3); Central Nervous System Fungal Infections (3); Fungal Lung Diseases (30); Invasive Fungal Infections (22)
